TALL-1
Homo sapiens, Harmonizome dataset COSMIC Cell Line Gene CNV Profiles

A immortal human bone marrow-derived cell line cell that has the characteristics: Human T-cell line derived from acute lynphblastic leukemia. TKG0251 (Deposited from Tohoku Univ.). (Cell Line Ontology, CLO_0051547)

Set type: cell line
Association: gene-cell line associations by copy number variation of gene across cell lines
Measurement: copy number variation by microarray

Low copy number (13):
LOC145783 TRAV20 TRD MTRNR2L6 LINC00221 PRSS1 TRA SIGLEC14 TRAC TRDC TARP PSG4 LOC284344
